Gene list: PMC9437808-mmc5.xlsx-Upstream regulators-IPA Upstream Regulator Analysis Genes That Were Downregulated In The cf-mRNA Of AZD Treated Group At 2-Hour Post LPS Time Point Were Used As Inputs IRF6
Species: Homo sapiens
Database: Enrichr library Rummagene transcription factors
Study: PMC9437808
Set type: gene sets mined from supplementary tables of open-access papers
Resource: https://rummagene.com/

Genes (478):
GATA4, HNRNPC, SPRY4, CASP8, JUP, NBEAL2, PDE4B, ULBP1, IFNK, TGM2, TRAF2, PRKCD, CXCL12, PARP1, ARHGAP21, H3C14, SMYD5, PPP4C, SHARPIN, CYP2C9, FCER1G, NEK6, IKBKB, S100A9, CDKN2A,
HDAC8, FADD, TBK1, HRH3, TAC1, RND3, TCF4, PPP2CA, GATA2, RPL19, NFATC2, HNRNPCL2, B4GALT5, TLR4, TBL1Y, TNK1, DYSF, IFNA16, RAX, IL12B, IL6ST, ZNF395, RNASE2, ULBP3, PSEN1,
MUC1, TLR9, SLC15A4, IFNG, IFIT1, TET2, IFNA13, MSC, VIP, USP18, PDK2, IRF3, MOG, FCGR2B, ROBO3, MAPK1, SPARC, DLK1, IRF4, SOAT1, IFNAR1, TIAL1, FFAR3, PTPRE, PRKCA,
IFNLR1, IFIH1, MAPKAP1, PLK2, TRIM8, GLI2, SAMHD1, SCD, ASCL2, HNRNPCL1, IL18R1, SOCS1, ING4, MAVS, PRL, CCR5, ZC3HAV1, LDLR, EYA4, ID3, C3, DDB2, MARK2, UBE2L6, CCR2,
SCARA5, MYH6, LMO1, IL24, MVP, ANG, RECQL4, TBX5, EIF4EBP2, RARB, TNFSF12-TNFSF13, ID2, NSD2, IL4, IFNA17, PTPRJ, TAL1, MYBPC3, STAT6, IKZF3, PARP14, IL1B, IFNA6, SIRT1, SFTPA2,
SFTPA1, TRIM38, MYD88, CYP2C18, TNNI3, IRF9, DUSP1, SNCA, IL17A, MET, CD28, TICAM1, HBD, IL33, TIRAP, PDK4, TRIM24, TNFAIP2, SP110, ZNF106, OSMR, ZC3H14, LYN, SUMO3, MIB1,
H3C13, KDM6B, NCSTN, MAPKAPK2, EBF1, TREM1, PIK3R2, GATA3, TICAM2, ZNF496, PMP22, UBA7, MBTD1, CHUK, PIK3R1, PYHIN1, CLEC2D, HNRNPCL4, ACKR2, CD40LG, RUBCN, RNASEH2A, SPI1, CGAS, MED14,
KLF2, STAT2, TLR3, CXCL10, ADGRV1, TANK, KRAS, CCL3L3, CSF1, SMAD3, HDAC11, TERT, SGPL1, NSD1, LIF, CNOT7, TYK2, HBB, IRF7, ISG15, VASH2, PLK4, IFNA5, SASH1, IL10,
ICAM1, ARF6, TAF4, SAMSN1, RNF216, MOGAT1, BAK1, CXCL2, SQSTM1, USP21, MRGPRX3, CCL19, HBG2, MRC1, MKNK2, RPS6KB1, REL, RNASEH2B, TAB1, CEBPG, CLEC7A, TBL1XR1, ORC2, SLC19A1, H3C15,
RDH8, FOXO1, DEPTOR, RECQL, GPX1, IL21, DNASE2, RABGEF1, CD27, RELA, NFKB1, IFNA21, IKBKG, ITGAX, CXCL1, RNASE3, IFNAR2, NOTCH1, IL36R, COLEC12, IFNB1, IFNA14, TREX1, CSF3, SRPK1,
DLX4, PIK3AP1, CNTF, NR1H3, DOCK8, TRAF3IP2, IFIT1B, ID1, MAPK14, MGAT3, IFNE, INSIG1, RPS6KB2, IRF2, PPIF, TNFSF10, TIA1, POFUT1, HNRNPD, HSPA5, FCGR2C, SLC5A5, EIF2AK2, MSGN1, PRDM5,
TP53, IRF1, IFNA10, CCL2, KAT2B, KLRB1, PARP9, TRIM63, NFKBIA, UNC93B1, IKZF1, MMP13, STAT1, PTPN22, PRF1, NCR1, ULBP2, PTGER4, FLT4, OSTM1, NLRP3, OLIG2, RICTOR, ITGB2, CLEC4E,
MMP2, FEM1A, ATP8A2, LBP, C3AR1, IKBKE, GAS2L3, PIM2, PML, LAMA5, TNFSF12, HNRNPAB, EIF4B, IL12A, IFNL1, CREBBP, RB1CC1, FCGR2A, IL10RA, IL1RN, TIFA, MNDA, NR3C1, SERPINE2, IFNL2,
MAP3K7, MAP2K3, TRIM21, PPT1, UBE2I, P2RY12, GPS2, PAF1, GPR42, SOCS3, TNFRSF12A, PSEN2, NEK7, IL3, TLR8, IFNL3, NKX2-3, EIF4EBP1, BRCA1, PRKD1, EGR3, LCN2, IL6, CD209, CRKL,
IL31RA, MAPK9, RNASEL, RGS10, POLDIP3, SAA1, EP300, VIPR1, IFNGR1, EPHX2, FYN, ATXN3, SCARA3, CCL3, SAA2, SYK, IRAK4, SRC, KLF7, MMP8, FTH1, USP41P, TRAF3, IVNS1ABP, TCF3,
TBL1X, FLI1, TLR7, HDAC3, PROCR, CST3, G3BP1, BAX, ZBP1, FZD9, CALCA, PLK1, IFNA1, CAMP, APP, BTK, UCP1, STING1, MLST8, SUMO1, BCL11A, CBX2, LMO2, WT1, EIF3A,
TNFRSF4, NCOA2, CD14, LECT2, MAP3K8, TLR2, NOS2, CCL18, ORMDL3, ADAM10, MAFF, STAT4, LNX2, NR1H2, IL15, DCTN4, WDTC1, VSIR, IRF8, BCL10, CCL21, HMGB1, ABCA4, TNFSF11, SATB1,
KDM1A, F2RL1, CORT, IFNA8, BCOR, RXFP2, AGER, CD244, CDK19, S100A8, IRF5, SETD7, DCLK1, SLC9A3, IFNA7, FCER2, TNF, PTPN1, HBG1, MAP2K6, CYP2C19, RIGI, MRGPRX2, HNRNPU, ADAM8,
NRAS, TMPRSS2, ARL5B, CCN1, NCR3, BCR, STAT3, TNFRSF8, EZH2, GATA5, HLTF, CCL3L1, IL27, IFNA2, RAP1B, FOXN2, JAK1, RNASE1, MSR1, KRT17, IL27RA, BCL6, IFNA4, AIMP1, CXCL3,
DICER1, RAP1BL, TAP1
